Organism: Mus musculus
Source: MSigDB 2026.2.Mm, Mammalian Phenotype Ontology

Members (10):
Zfand5, Dusp1, Cyth3, Cidec, Col1a1, Slc13a5, Arrdc3, Opa1, Epm2aip1, Gpr75

Set: MP_DECREASED_SUSCEPTIBILITY_TO_AGE_RELATED_OBESITY
reduced probability of excessive weight gain that is progressive with age
Exact source: MP:0003213
